GO term: dTDP-4-dehydrorhamnose reductase activity
Species: Escherichia coli K-12
Database: Gene Ontology annotations
Description: Catalysis of the reaction: dTDP-6-deoxy-L-mannose + NADP+ = dTDP-4-dehydro-6-deoxy-L-mannose + H+ + NADPH.
Identifier: GO:0008831
Parent terms: is a oxidoreductase activity, acting on the CH-OH group of donors, NAD or NADP as acceptor
Aspect: molecular function
Evidence codes: IBA biological aspect of ancestor; IEA electronic annotation; ISS sequence or structural similarity

Genes annotated directly (1):
- rfbD (dTDP-4-dehydrorhamnose reductase): enables, IEA; ISS; IBA
